Organism: Homo sapiens
Source: Harmonizome dataset GeneSigDB Published Gene Signatures
Set type: PubMedID
Association: gene-PubMedID associations by PubMedID of publication reporting gene signature
Measurement: association by data aggregation

Genes (79):
- ABAT (4-aminobutyrate aminotransferase)
- ACKR3 (atypical chemokine receptor 3)
- ADAM10 (ADAM metallopeptidase domain 10)
- ALK (ALK receptor tyrosine kinase)
- ANK2 (ankyrin 2)
- ARL4C (ARF like GTPase 4C)
- ASS1 (argininosuccinate synthase 1)
- ATP2A1 (ATPase sarcoplasmic/endoplasmic reticulum Ca2+ transporting 1)
- BMP5 (bone morphogenetic protein 5)
- CCL2 (C-C motif chemokine ligand 2)
- CD9 (CD9 molecule)
- COL18A1 (collagen type XVIII alpha 1 chain)
- COQ8A (coenzyme Q8A)
- DCX (doublecortin)
- DUSP4 (dual specificity phosphatase 4)
- FGFR4 (fibroblast growth factor receptor 4)
- FMR1 (fragile X messenger ribonucleoprotein 1)
- GADD45A (growth arrest and DNA damage inducible alpha)
- GAS2 (growth arrest specific 2)
- GPM6B (glycoprotein M6B)
- HDAC5 (histone deacetylase 5)
- IGFBP3 (insulin like growth factor binding protein 3)
- IL4R (interleukin 4 receptor)
- INPP1 (inositol polyphosphate-1-phosphatase)
- IRS2 (insulin receptor substrate 2)
- JAKMIP2 (janus kinase and microtubule interacting protein 2)
- KCNN3 (potassium calcium-activated channel subfamily N member 3)
- KCNS3 (potassium voltage-gated channel modifier subfamily S member 3)
- LSP1 (lymphocyte specific protein 1)
- MAP1LC3B (microtubule associated protein 1 light chain 3 beta)
- MARCHF3 (membrane associated ring-CH-type finger 3)
- MEG3 (maternally expressed 3)
- MET (MET proto-oncogene, receptor tyrosine kinase)
- MN1 (MN1 proto-oncogene, transcriptional regulator)
- MORC4 (MORC family CW-type zinc finger 4)
- MOXD1 (monooxygenase DBH like 1)
- MSTN (myostatin)
- MYCN (MYCN proto-oncogene, bHLH transcription factor)
- MYL11 (myosin light chain 11)
- MYO18A (myosin XVIIIA)
- MYOD1 (myogenic differentiation 1)
- NEBL (nebulette)
- NEFM (neurofilament medium chain)
- NELL1 (neural EGFL like 1)
- NMRK1 (nicotinamide riboside kinase 1)
- NRCAM (neuronal cell adhesion molecule)
- OLFML3 (olfactomedin like 3)
- PAX5 (paired box 5)
- PBK (PDZ binding kinase)
- PHLDA1 (pleckstrin homology like domain family A member 1)
- PKIA (cAMP-dependent protein kinase inhibitor alpha)
- PLK2 (polo like kinase 2)
- PON2 (paraoxonase 2)
- POU4F1 (POU class 4 homeobox 1)
- PPP1R14B (protein phosphatase 1 regulatory inhibitor subunit 14B)
- PRKAR2B (protein kinase cAMP-dependent type II regulatory subunit beta)
- PRKCA (protein kinase C alpha)
- RASL10A (RAS like family 10 member A)
- RGS2 (regulator of G protein signaling 2)
- SGK1 (serum/glucocorticoid regulated kinase 1)
- SKP2 (S-phase kinase associated protein 2)
- SPATS2L (spermatogenesis associated serine rich 2 like)
- SPRY4 (sprouty RTK signaling antagonist 4)
- SULF1 (sulfatase 1)
- TBC1D9 (TBC1 domain family member 9)
- TCF4 (transcription factor 4)
- TCF7L2 (transcription factor 7 like 2)
- TMEFF1 (transmembrane protein with EGF like and two follistatin like domains 1)
- TMEM47 (transmembrane protein 47)
- TMX4 (thioredoxin related transmembrane protein 4)
- TNFAIP3 (TNF alpha induced protein 3)
- TNNC2 (troponin C2, fast skeletal type)
- TNS3 (tensin 3)
- TRAM2 (translocation associated membrane protein 2)
- TRIB2 (tribbles pseudokinase 2)
- TRIL (TLR4 interactor with leucine rich repeats)
- VWA5A (von Willebrand factor A domain containing 5A)
- WSB2 (WD repeat and SOCS box containing 2)
- ZFP36L2 (ZFP36 like 2 zinc finger CCCH-type)

Set: 16849537-Table1
Study: PMID:16849537
Link: http://genesigdb.org/genesigdb/signaturedetail.jsp?signatureId=16849537-Table1
